# CEBPZ

Organism: Homo sapiens
Source: miEAA, NPInter mature

microRNAs (41):
hsa-miR-520d-3p, hsa-miR-373-3p, hsa-miR-518c-3p, hsa-miR-633, hsa-miR-605-5p, hsa-miR-582-3p, hsa-miR-4324, hsa-miR-15b-3p, hsa-miR-4252, hsa-miR-1231, hsa-miR-335-3p, hsa-miR-218-2-3p, hsa-miR-1264, hsa-miR-1253, hsa-miR-563, hsa-miR-7-1-3p, hsa-miR-4251, hsa-miR-584-5p, hsa-miR-616-3p, hsa-miR-675-3p, hsa-miR-577, hsa-miR-653-5p, hsa-miR-610, hsa-miR-466, hsa-miR-206,
hsa-miR-181a-2-3p, hsa-miR-516b-3p, hsa-miR-297, hsa-miR-875-3p, hsa-miR-580-3p, hsa-miR-556-3p, hsa-miR-561-3p, hsa-miR-607, hsa-miR-1299, hsa-miR-613, hsa-miR-7-2-3p, hsa-miR-1-3p, hsa-miR-1283, hsa-miR-380-3p, hsa-miR-524-3p, hsa-miR-126-3p
